Gene group: MAPKAPK family (MAPKAPK)
Species: Homo sapiens
Database: HGNC gene groups
Identifier: HGNC group 3552
Parent terms: subgroup of CAMK kinase families

Members (3):
- MAPKAPK2 (MAPK activated protein kinase 2)
- MAPKAPK3 (MAPK activated protein kinase 3)
- MAPKAPK5 (MAPK activated protein kinase 5)
